Transcription factor: HOXC12 (homeobox C12)
Species: Homo sapiens
Database: ChEA3 tissue library, ovary
Content: genes co-expressed with the factor in samples of this tissue

Co-expressed genes (300):
TPRX1P1, RPL12P5, OR4Q2, RP11-96J15.1, RP3-389A20.2, RP1-48J14.1, AC092646.1, HMGB1P35, ACTN4P2, VN1R20P, RP11-822E23.4, KRT18P67, RP11-359I18.1, PROP1, TSEN2P1, RP11-597A11.3, RP4-604A21.1, RBMS1P1, EXOSC3P2, TAS2R60, RP1-34L19.1, COX6A2, CH507-210P18.3, MTCYBP5, PPP1R11P2,
LEUTX, SIRT4, SGCG, AC026248.1, TRAV21, RP11-566K11.2, GHSR, RP11-101E5.7, NDUFA9P1, RP11-462H3.2, RP11-534L6.3, RP5-892F13.2, TP53TG3E, FYRD1, RP11-613E4.5, SOX5P1, AC103564.6, VDAC1P12, ENTPD4, DBN1, SIGLEC22P, TP53TG3C, RPL13AP6, RP11-157G21.2, CCDC187,
PIGV, HS1BP3, BRD7P1, OSTF1P1, RP11-144O23.22, CRIPTOP7, CTD-2132N18.3, MTND5P16, OR5A2, AC069513.1, EIF4EP5, RP11-33I11.3, CYP4F35P, BCL2L2, EEF1A1P32, GS1-115G20.2, RP11-75L1.2, TAS2R4, AC073850.6, OR51B4, ATP5MC1P7, GU182352.1, OR8B7P, ZNF354A, SMARCE1P5,
CDK15, DYNLL1P3, TSNAX, RP11-312J18.3, RP11-807E13.3, SPEM1, RP11-120K18.3, WDR82P1, DECR2, FAM81A, LLNLF-176F2.1, RP11-488L18.3, DCAF8, USP17L17, LPAR6, REL, L34079.2, OR1H1P, AC087499.7, BNIP5, HSD3B7, MTM1, AC008850.3, GLRX3P2, ZNF614,
PLEKHG3, OR4F13P, CLEC3B, SMAD9, RP11-568J23.1, DNAH17, FGL2, FFAR4, SUMO1P4, NLRP5, NOL3, RP1-228P16.7, SLFNL1, GJA4, SCAND2P, TPM3P8, MTRF1LP2, IGLV4-60, GAB1, PSMG4, RP11-1166P10.1, GBGT1, FATE1, KRT8P37, RP11-493E3.1,
RP11-586D19.1, ZNF524, UTP14A, IL17RA, ANKRD17, SLC9A5, RP11-613M10.9, RABEPK, TAF9BP1, AP000687.1, CCNJL, VIPR1, KRT8P48, RGS8, SLC9A4, RNF215, EIF4A1P1, COL27A1, SAMD3, EXOC6, CALML5, DNAH2, ZFP14, MUC5AC, LYPLA2P1,
RPS3AP5, YY2, TRBV7-2, VGLL3, ATG4C, PMM1, SRP54-AS1, CCL13, TNPO1, MTND2P29, CLEC10A, CLNK, TPRXL, SNX31, CCDC140, C3AR1, LYVE1, GUSBP12, USP17L21, PNMA5, GDI2P2, CLVS2, NXPH3, RPS2P1, SCIMP,
PTMAP8, PLIN2, WFDC8, ALOX15B, REXO1L12P, RP5-836E8.1, CDK5R1, ST20, FIP1L1, GINS4, HLA-W, TCL1A, LDLRAD2, HADHB, AP2A2, MPO, ZNF764, FPR2, AL590235.1, EFCAB13, SCARA5, CABP1, RP11-498E11.2, IGHV3-19, SMARCAL1,
IL3RA, PROSER3, ABCF1, TNFRSF11A, MARCHF1, RPSAP45, TRA2A, DONSON, FRRS1L, HNRNPA1P70, TNRC18P1, ZNF615, CEACAMP10, ANGPT2, NOD1, RP11-325P15.1, RPL23AP66, NPM1P41, ZNF224, DXO, RP11-467L19.11, CTNNBL1, MRGBP, RP11-665C16.9, TMEM255A,
CCDC197, C22orf39, IL10RA, USP17L13, SLC68A1, TSPAN19, TUBGCP3, SLC9A6, FCHSD1, RAB40AL, GNB1, CHCHD7, METTL2A, SPRYD7, SMC1A, CCDC174, CHRNA2, SLC66A1, NHSL1, C2CD3, AKR1B15, USP37, SLC16A14P1, RP4-539M6.19, RPS6KC1,
LDHBP1, ATF2, TRGV9, KRT18P18, CFD, XPNPEP2, TMEM204, AP4M1, RP11-34P13.15, KLF2P4, UBE2V1P2, ACTL11P, SMIM29, ARHGAP25, ACTBP1, ANKRD39, JRK, PNPLA8, NFKB1, SRRM1, CLPSL1, KLHDC8B, HSPA7, EP400P1, EFS,
ASNSP6, NAGLU, PRKG1, CCNB3P1, RP11-286H14.4, LCN6, RP11-290L7.5, CLIP2, CYB561D2, ACVRL1, ABC7-42404400C24.1, ACOT13, RP11-531F16.3, SLC16A2, IGHV1OR15-3, AK7, EIF2AK3, NDUFA5P11, PSMD13, C1QBPP2, RP11-220H4.2, COX20P1, NMT2, RP11-277P12.6, RP11-10L12.2
